UDP-glucuronate biosynthetic process
Escherichia coli K-12, Gene Ontology annotations

The chemical reactions and pathways resulting in the formation of UDP-glucuronate, a substance composed of glucuronic acid in glycosidic linkage with uridine diphosphate.

Identifier: GO:0006065
Synonyms: UDP-glucuronate anabolism; UDP-glucuronate biosynthesis; UDP-glucuronate formation; UDP-glucuronate synthesis
Parent terms: is a nucleotide-sugar biosynthetic process; is a carboxylic acid biosynthetic process; is a UDP-glucuronate metabolic process
Aspect: biological process
Evidence codes: IEA electronic annotation

Genes annotated directly (1):
- ugd (UDP-glucose 6-dehydrogenase): involved in, IEA
